Organism: Homo sapiens
Source: UniBind robust binding sites (part 8 of 10)
Method: ChIP-seq peaks with a well-placed motif match, within 1000 bases of a transcription start site; from most of the collection's experiments

Genes with a site, most supported first, continued:
RNU6-1128P, LARGE1-AS1, MIR6069, MYH9-DT, AL022313.2, IFT27, CSF2RBP1, MPST, TST, ENSG00000231467, CYTH4, CDC42EP1, LGALS2, MIR658, BAIAP2L2, TMEM184B-AS1, RN7SL704P, ENSG00000228620, ENSG00000286144, APOBEC3D, ENSG00000225720, PDGFB, SYNGR1, RN7SKP210, ENSG00000272834,
ENSG00000227413, CCDC134, ENSG00000184068, AL021878.2, CYP2D8P, LINC01315, SERHL, RRP7A, SERHL2, RRP7BP, TSPO, MIR1249, LINC01589, RNU6-1161P, CELSR1, ENSG00000288754, GRAMD4, BRD1, TTLL8, MOV10L1, MAPK12, PLXNB2, CR559946.1, KLHDC7B-DT, MAPK8IP2,
IL5RA, SSUH2, SRGAP3, SRGAP3-AS4, IL17RE, SLC6A1-AS1, ENSG00000287964, ENSG00000288969, GRIP2, LINC02011, ENSG00000270739, AC090948.2, PLCL2, TBC1D5, LOC105376975, AC099535.2, SLC4A7, ENSG00000223968, CMTM7, STAC, ENSG00000290076, ACVR2B, ENSG00000289279, ENSG00000223797, ENSG00000252409,
ZBTB47, CCDC13-AS1, GASK1A, ABHD5, ZNF502, KIAA1143, KIF15, CLEC3B, CDCP1, TMEM158, LARS2, LRRC2-AS1, AC104304.3, SCAP, ENSG00000164053, AC134772.1, PFKFB4, NCKIPSD, P4HTM, LOC124909376, IHO1, AC121247.1, TMEM115, LOC101928965, ENSG00000280422,
ENSG00000272762, TWF2-DT, WDR82, PHF7, BAP1, UQCC5, GLT8D1, SPCS1, NEK4, ITIH3, STIMATE, STIMATE-MUSTN1, SELENOK, ENSG00000289063, RPL19P2, PDHA1P1, ENSG00000283511, ABHD6, PDHB, ENSG00000243295, SNRPB2P1, AC012557.1, ENSG00000239926, MAGI1-IT1, ENSG00000270562,
AC134508.1, STX19, COL8A1, TBC1D23, AC129803.1, RNU1-43P, ENSG00000242759, HHLA2, LINC00488, AC063923.2, TAGLN3, RFKP2, ENSG00000283669, ENSG00000242770, BOC, SPICE1, ENSG00000285943, RPL10P7, POLQ, RNU4-62P, RN7SL172P, ENSG00000250174, ENSG00000280042, SNX4, FAM86JP,
LINC02614, AC092903.2, ALDH1L1, LINC02016, ENSG00000244300, TRH, ALG1L2, ENSG00000250129, NUDT16, CPNE4, ENSG00000249820, ENSG00000214301, KY, PPP2R3A, DBR1, SLC25A36, ENSG00000288585, RASA2-IT1, ENSG00000279147, TRPC1, AC072028.1, SLC9A9, ENSG00000244358, ENSG00000287198, TM4SF18,
EEF1A1P45, PFN2, ENSG00000244541, AADACP1, P2RY1, LOC105374174, GMPS, SSR3, AC092943.2, LINC01322, ENSG00000206120, ENSG00000241383, MECOM-AS1, ACTRT3, AC078802.1, LRRC34, LRRIQ4, ENSG00000289233, LOC102724479, TMEM212, RNU6-681P, AC007953.1, ENSG00000237978, PIK3CA, PIK3CA-DT,
KCNMB3, MTHFD2P7, AC084211.1, RPL7L1P8, SNHG33, KLHL24, YEATS2, PARL, RPSAP31, ENSG00000283765, ABCC5-AS1, DVL3, CAMK2N2, EPHB3, C3orf70, EHHADH, MIR5588, TMEM41A, TMEM41A-DT, NMRAL2P, ETV5, ENSG00000226859, P3H2, P3H2-AS1, IL1RAP,
GMNC, CCDC50, AC080129.1, AC117469.1, ENSG00000214145, TMEM44, ENSG00000229334, XXYLT1-AS1, PPP1R2, LINC00885, TM4SF19, ENSG00000273331, NAA50P2, ENSG00000232065, RNU6-646P, PAK2, PIGZ, IDUA, TMEM129, ZFYVE28, CFAP99, RPL7AP29, DOK7, ENSG00000287331, MIR3138,
ENSG00000250634, KLF17P2, FBXL5, AC104656.1, QDPR, LCORL, SOD3, RNA5SP158, RFC1, BEND4, ENSG00000250863, COMMD8, LOC107986277, NIPAL1, CNGA1, AC105384.1, KDR, LRRC34P2, SRD5A3-AS1, IGFBP7, AC111197.1, LOC100419046, UGT2B17, UGT2A3, CSN3,
SMR3B, MOB1B, MOB1B-AS1, UMLILO, INKILN, ENSG00000249051, EREG, AREG, ART3, FAM47E-STBD1, ENSG00000233860, HIGD1AP13, FGF5, ENOPH1, PKD2, NAP1L5, GPRIN3, ENSG00000279013, ENSG00000249599, UNC5C, ENSG00000271474, AC034154.1, ADH4, AC097459.1, MTND5P5,
ENSG00000248161, SLC9B2, ENSG00000248778, CASP6, EGF, ENSG00000249519, UGT8, SYNPO2, ENSG00000250322, LINC01091, FAT4, INTU, AC082650.2, EEF1A1P35, SLC7A11, RAB33B, RAB33B-AS1, AC112236.2, ENSG00000286320, ENSG00000196951, NOAZFP, USP38, USP38-DT, C4orf51, AC097372.1,
AC097450.1, RN7SL254P, FHIP1A, AC079340.3, PLRG1, CTSO, AC093817.2, SH3RF1, ENSG00000286039, HAND2, FBXO8, CEP44, VEGFC, AGA-DT, LINC01098, DCTD, AC019193.3, TLR3, ZFP42, SDHA, CCDC127, ENSG00000260774, ENSG00000286001, ENSG00000271119, ENSG00000291055,
IRX4, LOC124901165, ENSG00000289075, IRX1, MED10, ENSG00000287031, MIR4278, RETREG1, RETREG1-AS1, LINC02218, AC113370.1, TMEM183AP2, ENSG00000215156, MIR580, CPLANE1, ENSG00000248461, EGFLAM-AS1, CARD6, CCDC152, ENSG00000251131, CCL28, AC008966.2, SNX18, ENSG00000287367, AC034238.2,
IL31RA, SETD9, ENSG00000276214, LINC02057, LOC105378998, DIMT1, ENSG00000248288, SREK1, AC025442.1, ENSG00000248846, ENSG00000244717, ZNF366, TMEM171, LINC02230, ENSG00000249149, ENSG00000255883, F2RL1, TBCA, SCAMP1-AS1, TENT2, ATG10, AC010595.1, AC109492.1, ENSG00000245526, AC008525.2,
ENSG00000288740, ENSG00000249353, ENSG00000248202, RGMB-AS1, AC024587.2, ENSG00000248966, EPB41L4A, EPB41L4A-DT, CCDC112, SEMA6A-AS2, ZNF474-AS1, SNCAIP, SNX24, LOC107986448, AC113398.2, ZNF608, ALDH7A1, ENSG00000249312, SOWAHA, XTBD1, NME5, ETF1, ENSG00000289155, DNAJC18, RNU5B-4P,
ENSG00000249215, ENSG00000254363, PFDN1, EIF4EBP3, ENSG00000283155, RPL36P11, PCDHGB2, PCDHGB7, PCDHGA11, RNF14, RN7SL87P, AC008652.1, LOC100288484, ABLIM3, AFAP1L1, PCYOX1L, ENSG00000253618, ENSG00000249669, ARHGEF37, SLC26A2, ENSG00000253852, MYOZ3, DCTN4, ZNF300, AC008641.1,
SLC36A1, RNA5SP197, MIR6499, LOC105378231, AC011374.1, GEMIN5, SOX30, C5orf52, LSM11, EBF1, LINC02202, ENSG00000253772, LOC101927908, AC008708.1, SLIT3, RANBP17, LINC01484, LINC01485, NSG2, AC008413.2, AC091393.2, HRH2, THOC3, SIMC1, ZNF346,
RGS14, FAM193B, ENSG00000272459, B4GALT7, PHYKPL, COL23A1, LOC107986494, BTNL8, SERPINB9, PXDC1, FAM50B, ENSG00000219986, ENSG00000219375, DSP, BMP6, SYCP2L, GFOD1, ENSG00000237786, NOL7, ENSG00000261071, RANBP9, RNU7-133P, ENSG00000234261, SUMO2P13, RNA5SP204,
KIF13A, DCDC2, ALDH5A1, ENSG00000219681, SLC17A2, LINC02980, H1-2, H1-4, H4C8, ENSG00000289447, BTN3A1, HCG11, GUSBP2, POM121L2, ZNF391, H3C10, H2BC14, H2AC14, H2BC15, H2AC15, H2AC16, H2BC17, H2AC17, ZKSCAN4, ZKSCAN3,
LINC00533, ENSG00000204709, ZNF311, OR2I1, TMEM183AP1, GABBR1, ENSG00000176998, HLA-V, ENSG00000224312, TRIM15, RPP21, RN7SL353P, CDSN, ENSG00000228432, AL671883.3, ENSG00000256851, CSNK2B, GPANK1, LY6G5C, DDAH2, VWA7, AL662884.1, BTNL2, ENSG00000196301, HLA-DRB5,
HLA-DQA2, RPL7P25, LHFPL5, CPNE5, ENSG00000216412, ENSG00000231150, DAAM2-AS1, UNC5CL, TREML4, ENSG00000124593, RRP36, CUL9, DLK2, LOC124901321, LINC03040, TMEM151B, RUNX2, ENPP5, ADGRF1, C6orf141, LOC100505985, AL034374.1, LINC01564, ENSG00000218143, MIR4282,
TMEM30A-DT, SH3BGRL2, LINC02542, UBE3D, PRSS35, ENSG00000271793, ENSG00000218313, LOC124901358, BACH2, ENSG00000289988, MANEA, MANEA-DT, KLHL32, FBXL4, ENSG00000218173, CD24, SCML4, SEC63, ENSG00000272476, Z95118.2, CCDC162P, ZBTB24, ZBTB24-DT, DDO, LINC02518,
ENSG00000217330, ASF1A, FAM184A, ENSG00000285941, HEY2-AS1, RNF146, MTCL3, ENSG00000255330, TMEM200A, AKAP7, MIR548H5, ENPP1, LOC101928373, ENSG00000286646, ENSG00000283265, ENSG00000226004, NHSL1, LOC100129844, ENSG00000236822, ENSG00000289045, NUP43, LRP11, RAET1E-AS1, SYNE1-AS1, ENSG00000217372,
RGS17, TIAM2, SRP72P2, TAGAP, ENSG00000288845, LPAL2, AL031121.3, ENSG00000291286, PHF10, ENSG00000227508, DLL1, AC093627.1, ELFN1, BRAT1, GNA12, RN7SKP130, CARD11, RNF216P1, RBAK, RBAK-RBAKDN, RBAKDN, ENSG00000273084, LINC02983, RNF216-IT1, RNU6-218P,
LOC124901582, GLCCI1, ICA1, ENSG00000229970, ENSG00000244239, AC007128.2, ENSG00000230879, MEOX2, SOSTDC1, AC010082.1, TWIST1, AC003986.3, ITGB8-AS1, GSDME, LOC124901604, ENSG00000290106, ENSG00000253552, HOXA10, HOXA10-HOXA9, CREB5, SCRN1, LOC105375216, LINC01176, TRPC6P10, CRHR2,
ENSG00000250424, PDE1C, ENSG00000237004, ENSG00000228015, NCAPD2P1, RN7SL132P, DPY19L1, DPY19L2P1, EEPD1, ENSG00000231916, TRGV9, RN7SL83P, ENSG00000213721, BLVRA, MRPS24, NACAD, ENSG00000289251, LINC02902, PKD1L1-AS1, RNU6-1091P, SEC61G, SEC61G-DT, EGFR-AS1, ENSG00000223475, AC099681.2,
FKBP9P1, ZNF736, ZNF107, GUSB, ENSG00000177418, KCTD7, ENSG00000284461, PMS2P7, STAG3L3, GTF2IP4, METTL27, SPDYE12, RCC1L, ENSG00000290729, SRRM3, FGL2, SEMA3C, HGF, SEMA3D, STEAP4, AC002069.2, TVP23CP1, AC000058.1, SAMD9L, PPP1R9A,
PON2, PDK4, MIR591, SDHAF3, CCZ1P1, ENSG00000284707, TRIM4, MIR25, MIR93, MIR106B, ENSG00000232445, MYL10, ORAI2, LRRC17, DNAJC2, RELN, ATXN7L1, CTB-30L5.1, CCDC71L, SLC26A4, FOXP2, ENSG00000243243, CAPZA2, ENSG00000275054, MTND4P6,
MTCYBP6, AASS, ENSG00000234418, ASB15-AS1, GRM8, ARF5, ENSG00000289434, PRRT4, RNA5SP242, RNA5SP243, MIR182, PODXL, RPS14P10, LOC101928782, LRGUK, AKR1B10, NUP205, FAM180A, MTPN, ENSG00000234352, ZC3HAV1L, RNU1-58P, RAB19, TRBV7-1, TRBV13,
TRBV27, TAS2R40, AC073342.2, RPL26P22, CNTNAP2, RNU7-20P, RNY1, GHET1, ZNF783, AC073314.1, ZNF746, SSPOP, EIF2AP1, GIMAP4, GIMAP6, ENSG00000289052, GBX1, DRC11L, SMARCD3, WDR86-AS1, PRKAG2-AS2, KMT2C, ENSG00000236408, SHH, MNX1,
UBE3C, FBXO25, CLN8, KBTBD11-OT1, AC245187.2, FAM66B, FAM86B3P, PRAG1, CLDN23, MFHAS1, MSRA, ENSG00000260093, AC034111.2, MICU3, ENSG00000289225, PSD3-AS1, LPL, DOK2, DMTN, NUDT18, HRURF, REEP4, ENSG00000285881, PHYHIP, PIWIL2,
ENSG00000254064, C8orf58, DOCK5, GNRH1, MIR3622B, MIR3622A, ELP3, ZNF395, AC026979.3, TEX15, ZNF703, ENSG00000233170, AP006545.3, PLPP5, FGFR1, IDO1, AC007991.2, AC087518.1, TCIM, SFRP1, AC024451.4, ENSG00000289275, ENSG00000253688, ENSG00000253455, CHCHD7,
PLAG1, NSMAF, MIR4470, LINC00967, ADHFE1, ENSG00000285791, AC009879.4, MYBL1, TCF24, PPP1R42, MIR2052HG, LOC102724858, LOC101927040, LOC105375924, CHMP4C, CPNE3, CNGB3, MMP16, DECR1, RBM12B, RBM12B-DT, RBM12B-AS1, AC084346.1, PDP1, MIR378D2HG,
MIR378D2, TP53INP1, UQCRB, UQCRB-AS1, MTERF3, ENSG00000253217, SNX31, LOC105375671, ENSG00000282989, MIR5680, ENSG00000251003, HMGB1P46, ANGPT1, TRMT10BP1, TMEM74, TRPS1, LINC00536, SNTB1, ENSG00000272502, LINC02855, LOC124902081, AC135166.1, LINC02964, LOC101927657, AC084116.1,
MIR1208, MIR5194, EFR3A, PHF20L1, NDRG1, LOC124900268, LOC101927845, PTP4A3, TSNARE1, PSCA, AC108002.1, LY6H, RHPN1, RHPN1-AS1, LOC100310756, MROH6, EEF1D, PYCR3, SACK1H, IQANK1, MIR4664, SCRIB, EPPK1, GPAA1, HSF1,
BOP1, DGAT1, RECQL4, LRRC14, LRRC24, C8orf82, RPL8, MIR6850, AF235103.3, ZNF16, DMRT2, GLIS3, MAHAC, LURAP1L, LURAP1L-AS1, AL450003.1, SH3GL2, MIR3152, PLIN2, AL391834.2, ACER2, AL391834.3, FOCAD-AS1, ENSG00000235108, TEK,
C9orf72, ACO1, ENSG00000225693, ENSG00000232983, DCTN3, SIGMAR1, TESK1, SIT1, OR13C6P, GNE, PGM5P2, LOC124906869, RNA5SP283, AL512625.3, ENSG00000184523, AL512625.2, AL353770.4, PIP5K1B, TRPM3, LOC101927358, GNAQ, RASEF, AL499602.1, LOC101927575, ENSG00000270688,
ENSG00000288575, AL353752.2, DAPK1, CTSL, CDK20, LINC03062, SLC71A2, FBP1, AOPEP, AL157936.1, SLC35D2, HABP4, CORO2A, ENSG00000277465, ENSG00000271086, TMEFF1, CAVIN4, ABCA1, AL359182.1, EPB41L4B, RNU6-1039P, LPAR1, AL135787.1, DNAJC25, DNAJC25-GNG10,
LRRC37A5P, KIAA1958, ALAD, ENSG00000227482, PDCD2P1, TEX48, MEGF9, GGTA1, NDUFA8, MORN5, PDCL, GPR21, STRBP, LHX2, MIR181A2HG, PPP6C, GAPVD1, RN7SL30P, MIR4672, EEIG1, GLE1, ENDOG, SH3GLB2, AL158151.4, ENSG00000204055,
C9orf78, USP20, ENSG00000288924, NCS1, ENSG00000289933, QRFP, FIBCD1, PLPP7, ADAMTSL2, BRD3OS, BRD3, OLFM1, PAEP, CAMSAP1, ENSG00000238058, NACC2, LINC02846, SNORA17B, PTGDS, ENSG00000284341, AL807752.3, DPP7, RNF229, CIMIP2A, MT-TF,
MT-RNR1, PPP2R3B, AL732314.6, LINC00102, ARSD, PUDP, MIR4767, ENSG00000291314, TMSB4X, GLRA2, MOSPD2, FANCB, ASB11, CLTRN, ENSG00000285602, ZRSR2, ENSG00000289237, NHS, CDKL5, RN7SL48P, RNU1-142P, SRPX, TSPAN7, ENSG00000238123, LINC03099,
GPR82, ENSG00000287223, FUNDC1, DIPK2B, AC136489.1, KRABD4, ENSG00000270499, SLC9A7, ENSG00000288759, SYN1, UXT, UXT-AS1, ZNF182, SPACA5, ENSG00000235350, OTUD5, RNU6-722P, ENSG00000288908, CLCN5, CCNB3, MAGED1, TPMTP3, ENSG00000196395, TSPYL2, KANTR,
AL591212.1, HSD17B10, TSR2, MAGED2, SPIN2B, AL022157.1, ZC4H2, ZC3H12B, ENSG00000228328, OPHN1, YIPF6, ENSG00000289038, PJA1, KIF4A, PDZD11, FOXO4, CITED1, ENSG00000226515, PBDC1, TAF9B, SRPX2, XKRX, CENPI, DRP2, ARMCX1,
ARMCX3, ARMCX5, ARMCX5-GPRASP2, ENSG00000223546, TCEAL3, ENSG00000234345, NCBP2L, AMOT, PLS3-AS1, SLC25A5, SLC25A5-AS1, NKRF, ENSG00000289864, LAMP2, ENSG00000179101, MEMO1P4, ENSG00000237025, SMARCA1, XPNPEP2, BCORL1, STK26, MBNL3, MIR450A2, MIR542, RTL8B,
ENSG00000290806, IDS, EOLA1, GABRE, ENSG00000232725, L1CAM, MECP2, AC245140.2, FAM50A, DKC1, TMLHE, ENSG00000290841, AC006157.1, ENSG00000114374, NLGN4Y-AS1, TXLNGY, BCORP1, MTCO2P12, ENSG00000278791, FAM87B, ENSG00000290784, AL645608.2, KLHL17, PERM1, AGRN,
AL645608.8, RNF223, TNFRSF4, ACAP3, PUSL1, TAS1R3, ENSG00000269737, TMEM52, ENSG00000233542, GABRD, PRKCZ, PRKCZ-DT, ENSG00000225931, PRXL2B, ARHGEF16, MIR551A, TP73-AS2, GFOD3P, SMIM1, LINC02780, TNFRSF25, ENSG00000237728, AL359881.2, VAMP3, AL034417.3,
AL034417.4, ENSG00000227634, AL358876.2, SLC45A1, ENSG00000232912, LOC124900452, ENSG00000270282, ENSG00000229716, MIR6728, ENSG00000238249, ENSG00000232663, CA6, LOC124900441, AL357140.4, SRM, EXOSC10, ENSG00000230337, UBIAD1, AL031291.1, KIAA2013, MFN2, AL096840.2, LINC02766, PDPN, RNA5SP41,
KAZN, TMEM51-AS2, ENSG00000278480, CASP9, AL121992.2, AL355994.3, ENSG00000291077, SPATA21, LINC01783, CROCC, ATP13A2, PADI2, RCC2-AS1, IGSF21, IFFO2, SLC66A1, RNU4-28P, PLA2G2D, PLA2G2C, ENSG00000284710, VWA5B1, AL139254.3, CDA, ENSG00000231978, ZBTB40,
C1QC, C1QB, RNU6-514P, RNU6-135P, HTR1D, AL109936.2, TCEA3, PITHD1, ENSG00000289835, MYOM3, RHD, ENSG00000224183, AL606491.1, MAN1C1, AL020996.3, LOC124900433, CATSPER4, ZPLD2P, LOC124903883, MIR1976, ZDHHC18, ENSG00000172746, ENSG00000214973, AL020997.2, THEMIS2,
SMPDL3B, ENSG00000228589, ENSG00000289576, RAB42, GMEB1, AL009181.1, ENSG00000270927, MATN1, AL137027.1, SDC3, RN7SL371P, ENSG00000215900, NKAIN1, FABP3, LDC1P, ENSG00000284543, AL136115.2, LCK, FNDC5, TRIM62, ZNF362, A3GALT2, MIR3605, RNA5SP42, GJB5,
TFAP2E-AS1, PSMB2, MNMIP1, LSM10, SNORA63C, CSF3R, ZC3H12A, ENSG00000232273, DNALI1, ENSG00000237749, FHL3, MYCBP, ENSG00000273637, PPIEL, HEYL, NT5C1A, BMP8B, LOC101929536, ENSG00000231296, KCNQ4, AC119677.1, LOC100128362, AL391730.2, SCMH1-DT, RIMKLA,
AC099795.1, CFAP144, MPL, ST3GAL3, B4GALT2, RPS8, RPS15AP11, ZSWIM5, HPDL, MAST2, ENSG00000232467, FAAH, ENSG00000232022, DMBX1, TMEM275, ATPAF1, CYP4X1, TAL1, TRABD2B, ENSG00000279096, AL109659.1, AL109659.2, ENSG00000279214, RNU4-61P, ELAVL4,
DMRTA2, AL049637.2, TTC39A-AS1, PDCL3P6, RPS13P2, SLC25A3P1, AL035415.1, LINC01753, RPL21P23, PRKAA2, C8B, AL445193.2, ENSG00000230546, ENSG00000228121, CYP2J2, LINC01748, LOC101926964, NFIA-AS1, AC099791.4, LINC00466, MIR6068, ENSG00000286429, ENSG00000116652, AL445205.1, AL357078.2,
RNU6-1176P, ENSG00000234496, DNAJC6, COX6CP13, C1orf141, IL12RB2, RNU6-1031P, DEPDC1, DEPDC1-AS1, AL033530.1, AL691520.1, LINC02791, ENSG00000235079, ACADM, ENSG00000230863, ENSG00000181227, ENSG00000233099, NSRP1P1, NEXN, RNA5SP22, MGC27382, RPL10AP4, MCOLN2, LOC105378831, AL121989.1,
ENSG00000286758, GTF2B, RN7SKP272, ENSG00000225446, LINC02609, ENSG00000226773, RPAP2, GLMN, ENSG00000225505, ENSG00000223896, RN7SL692P, RPL36AP11, ARHGAP29-AS1, SLC44A3, FRRS1, ENSG00000230402, ENSG00000230946, AC093157.2, LINC01307, VAV3, VAV3-AS1, ENSG00000227832, GPSM2, WDR47, ENSG00000251484,
SYPL2, ATXN7L2, GSTM1, AL450468.1, LINC01397, AL355990.2, KCNC4, KCNC4-DT, KCNA10, CD53, AL355816.2, ENSG00000227179, UBE2FP3, RNU6-792P, RAP1A, KRT18P57, MRPL53P1, PPM1J, TAFA3, RPS15P1, PTPN22, BCL2L15, OLFML3, ENSG00000236480, SYCP1,
TSPAN2, ENSG00000233730, NHLH2, ENSG00000214204, MIR942, LOC105378930, ENSG00000226443, FCGR1BP, LINC02798, EMBP1, AL592494.2, RNVU1-23, RNVU1-18, ENSG00000233586, AC246785.3, AC245014.1, PDZK1, AC243547.2, ENSG00000291242, ENSG00000230832, FMO5, OR13Z1P, AC239803.1, PDZK1P1, ENSG00000235988,
RNVU1-1, ENSG00000290790, H3C13, RPL6P31, RNU2-17P, ECM1, RPS27AP6, ANXA9, AL592424.1, AL391069.1, RPS10P6, RIIAD1, AL450992.2, AL450992.3, ENSG00000233792, ENSG00000183586, LCEP4, LCEP3, LCEP2, LCEP1, SPRR1A, ENSG00000234262, LOC101928009, S100A12, S100A16,
AL513523.3, ENSG00000223599, CHRNB2, LOC107985206, MIR4258, ENSG00000289103, GBA1LP, CLK2, ENSG00000287839, ENSG00000234937, ARHGEF2-AS1, GLMP, ENSG00000272068, CRABP2, AL590666.1, PEAR1, KRT8P45, ENSG00000286073, ENSG00000286151, FCRL5, CD1D, CD1C, CD1E, OR10AA1P, MNDA,
FCER1A, ENSG00000196266, OR10J9P, OR10J5, SLAMF9, LINC01133, IGSF8, CASQ1, ENSG00000258465, SLAMF6, AL121985.1, SLAMF7, UFC1, FCER1G, APOA2, ENSG00000289106, CFAP126, ENSG00000288670, HSPA6, FCGR3A, FCGR3B, FCRLA, FCRLB, C1orf226, ENSG00000230739,
RPS13P1, MIR3658, FAM78B, FMO7P, ILDR2, GPA33, ENSG00000227776, GPR161, LOC101928565, SELP, FMO1, SRP14P4, MYOCOS, LOC100422548, DNM3-IT1, FASLG, AL022310.1, AL139142.1, SERPINC1, ENSG00000231378, RNU6-307P, MRPS14, AL008626.1, LINC02803, LOC100129734,
TEX35, LOC101928866, RALGPS2, ENSG00000273062, ANGPTL1, ENSG00000289432, LOC128071543, LHX4, KIAA1614-AS1, ENSG00000251520, MR1, IER5, ENSG00000289589, ENSG00000289573, ENSG00000289099, ENSG00000288562, PLA2G4A, LINC01036, ENSG00000235083, ENSG00000236025, AL359081.1, RGS18, AL136987.1, LOC107985241, ENSG00000228687,
ENSG00000237861, CRB1, LHX9, PTPRC, RNU6-778P, ENSG00000229747, RNU6-570P, LINC00862, LOC124900414, AC103925.1, ENSG00000286600, ENSG00000223396, ENSG00000226148, ENSG00000214796, RABIF, KLHL12, ADIPOR1, ENSG00000234761, ENSG00000290909, ENSG00000231547, TMEM183A, ENSG00000224671, NPM1P40, LOC128031836, LINC00303,
SOX13, KISS1, AL592114.3, ENSG00000236779, CNTN2, LOC124904585, LOC124900428, AVPR1B, AVPR1B-DT, IL20, ENSG00000226945, FCMR, CR2, MIR205HG, AL023754.2, G0S2, ENSG00000283952, SNX25P1, RD3, AC105275.1, ENSG00000288738, AL356310.1, FDPSP8, NENF, LOC105372906,
ENSG00000226036, ENSG00000282718, VASH2, LINC00538, PROX1-AS1, SMYD2, KCNK2, ESRRG, SLC30A10, IARS2, MIR215, MIR194-1, RPL7AP81, ENSG00000231529, C1orf115, MTARC1, RNU6-403P, LINC02257, AL513314.1, LOC124904522, AL359979.1, CCDC185, RN7SKP49, LOC101927143, ENSG00000286719,
AL591895.1, PYCR2, ENSG00000255835, ENSG00000270598, ENSG00000275406, ENSG00000289348, LOC124904530, COQ8A, CTSBP1, ENSG00000237193, LINC02809, ENSG00000224566, ENSG00000215811, LOC100421842, ENSG00000271399, TMEM78, NUP133, ENSG00000223635, LINC01736, ENSG00000224407, COG2, LOC124904546, MIR1182, ENSG00000229228, AL353052.1,
ENSG00000224436, LINC01745, IRF2BP2, ENSG00000286263, SNORA14B, MIR4753, RPL23AP23, MIR1537, ENSG00000289628, ZP4, CHRM3, AL359764.2, OPN3, CHML, AL133390.1, ENSG00000213026, LINC01347, AL590483.1, AL645465.1, CYCSP5, KIF26B, SMYD3, RPL7AP82, ENSG00000227953, LINC02897,
ENSG00000227671, LOC105373273, OR2B11, OR2W5, GCSAML, ENSG00000226191, ENSG00000289367, OR2AK2, OR2T7, ENSG00000242529, LYPD8, DIP2C-AS2, DIP2C, AL392083.1, LINC02662, U8, AKR1C3, LOC124900291, AL355303.1, UCN3, LOC105376380, RN7SL445P, LOC124902573, ENSG00000201581, ENSG00000212743,
PRKCQ, ENSG00000278982, ENSG00000289897, ENSG00000289363, ENSG00000228027, CELF2, ENSG00000230322, ECHDC3, PROSER2, ENSG00000289395, ENSG00000228330, AL157392.4, ENSG00000229751, ENSG00000235410, FRMD4A, ACBD7, AC067747.1, ST8SIA6-AS1, ENSG00000229190, TMEM236, CACNB2, ENSG00000234813, ENSG00000236960, RNA5SP303, ENSG00000279631,
MSRB2, ENSG00000286924, C10orf67, C10orf67-AS1, ENSG00000228667, THNSL1, LINC01516, ENSG00000289350, ENSG00000284951, ENSG00000290423, LRRC37A6P, MPP7, ENSG00000282996, RN7SKP39, LINC02652, ENSG00000237936, JCAD, DNM1P17, ENSG00000213778, LOC105376478, ENSG00000289898, RN7SL63P, LYZL2, AL359532.1, ENSG00000231855,
ENSG00000217094, AL121748.1, LINC00838, RNU6-193P, ENSG00000283000, FZD8, MIR4683, ENSG00000287528, LOC441666, CCNYL2, RNU6-885P, ZNF485, CAP1P2, TMEM72, AL353801.1, OR13A1, ALOX5, WASHC2C, ENSG00000290460, MSMB, ENSG00000289299, ENSG00000226964, AL138760.1, HMGB1P50, OGDHL,
WASHC2A, WASHC2EP, AC069547.2, MIR548F1, ZWINT, LOC124902546, UBE2D1, ENSG00000254271, LINC00845, LOC124902436, REEP3, MRPL35P2, LOC124902439, LOC105378333, LINC02671, ENSG00000228065, DNAJC12, MYPN, SLC25A16, ENSG00000214881, NEUROG3, LOC101929021, COL13A1, LRRC20, UNC5B,
ENSG00000279406, CDH23, C10orf105, RNU7-38P, ENSG00000230526, AC022392.1, ENSG00000280166, ENSG00000279502, OIT3, CFAP70, PPP3CB, PPP3CB-AS1, SYNPO2L, ZSWIM8, ZSWIM8-AS1, ENSG00000278992, ENSG00000225652, AL391421.1, DLG5, ENSG00000233871, AC012560.1, AL356753.1, LINC02679, AL512662.2, WARS2P1,
AL603756.1, LRIT2, ENSG00000280134, AL844892.2, LDB3, RNU1-19P, AL138767.2, KLLN, MLDHR, ENSG00000237205, LIPN, LIPM, MIR4679-2, MIR4679-1, ENSG00000233292, CH25H, MIR107, LINC01375, AL391704.1, HTR7, RPP30, ENSG00000224851, ENSG00000252993, CYP26C1, ENSG00000226425,
ENSG00000285846, AL358613.2, RPL17P34, CEP55, RAB11AP1, PLCE1-AS2, CYP2C18, AL365273.1, SLIT1, LOC112268065, HOGA1, ENSG00000249967, C10orf62, LOXL4, CNNM1, ABCC2, NDUFB8, ENSG00000255339, AL133215.1, PDZD7, KAZALD1, TLX1NB, LBX1-AS1, MIR3158-1, MIR3158-2,
LDB1, PITX3, PSD, FBXL15, MIR146B, C10orf95, ENSG00000272933, AL162742.1, ENSG00000287779, PTGES3P5, SNRPGP12, ACSL5, ADRB1, LOC101927692, FHIP2A, PNLIPRP3, ENO4, VAX1, LINC02944, LOC124900296, LINC02641, AL357127.1, BX469938.1, NKX1-2, ZRANB1,
AL157888.1, RPS27P18, FANK1-AS1, ADAM12, C10orf90, ENSG00000223528, ENSG00000283141, LOC124900609, ENSG00000280446, AL162274.1, ENSG00000235010, DPYSL4, CFAP46, ENSG00000289039, ENSG00000289633, PRAP1, ECHS1, AL161645.1, ENSG00000289568, IFITM1, PTDSS2, DRD4, GATD1, GATD1-DT, SNORA52,
AP006621.1, MUC5AC, KRTAP5-5, AC068580.1, MIR7847, ASCL2, TSPAN32, C11orf21, CD81-AS1, ENSG00000276105, ENSG00000276494, ENSG00000276015, KCNQ1OT1, ENSG00000274740, AC109309.1, ART5, TRIM21, ENSG00000291144, OR52K1, OR51E2, OR51C1, OR51F5P, ENSG00000290647, OR51F2, OR52J2P,
OR52S1P, TRIM6, TRIM6-TRIM34, OR56B1, ENSG00000234895, FHIP1B, CNGA4, LOC101927825, LOC644169, GVINP1, ENSG00000291143, OR2AG2, ZNF215, AC087280.2, TUB, AC091053.1, ENSG00000255159, SCUBE2, MIR5691, ENSG00000255463, AC100763.1, ENSG00000254719, AC124276.1, LINC00958, ENSG00000254583,
LINC02545, COPB1, CALCP, LINC02751, PLEKHA7, ENSG00000290957, NUCB2, LDHC, ENSG00000254966, MRGPRX2, NAV2-AS3, SLC6A5, ENSG00000254906, ENSG00000254594, ANO3, ENSG00000255505, FIBIN, BBOX1-AS1, LGR4, LGR4-AS1, MIR8087, LINC02742, AC090791.1, ELP4, IMMP1L,
DEPDC7, ENSG00000220204, CIR1P3, ENSG00000289526, AL133330.1, ENSG00000255443, SLC1A2, SLC1A2-AS2, PAMR1, AC009656.1, RAG1, ENSG00000280331, ENSG00000254498, CD82-AS1, SYT13, ENSG00000254427, ENSG00000255267, FREY1, CHRM4, AC021573.1, CSTPP1, ENSG00000243802, RAPSN, MTCH2, ENSG00000254879,
FOLH1, RTN4RL2, SERPING1, MIR130AHG, YPEL4, RNU6-899P, OR5BL1P, ENSG00000255299, DTX4, PFPLP, OR5AN1, LOC102723575, OR10Y1P, MRPL16, MS4A3, MS4A4A, MS4A6E, MS4A1, CD5, VPS37C, PGA5, TMEM216, SAXO4, LRRC10B, MIR4488,
RAB3IL1, SCGB1D2, SCGB1A1, AP003064.2, SNORD28, ENSG00000285388, PLAAT5, PLAAT3, LNCROPM, RTN3, RNU6-1306P, PLCB3, ESRRA, LINC02724, AP005273.2, MIR6879, MRPL49, FAU, ENSG00000275948, ENSG00000278217, MASCRNA, FAM89B, OVOL1-AS1, LOC100420020, B4GAT1,
B4GAT1-DT, SLC29A2, MRPL11, CCS, CCDC87, RNU7-23P, MIR6860, RHOD, SSH3, RNU6-1238P, CABP4, FAM86C2P, ENSG00000254610, ENSG00000290995, MIR4691, GAL, ENSG00000250508, MRGPRF, MYEOV, ENSG00000255606, CCND1, AP003555.1, ANO1, AP000879.2, PPFIA1,
ENSG00000289074, ACTE1P, DHCR7, DHCR7-DT, KRTAP5-10, AP000867.5, AP003498.2, FOLR3, FOLR1-AS1, ENSG00000256633, MIR139, PDE2A, PDE2A-AS1, LOC100421622, RNA5SP343, LOC124902824, P4HA3, P4HA3-AS1, LIPT2, LIPT2-AS1, RN7SKP297, ENSG00000279353, ENSG00000286943, OR2AT2P, AP001972.4,
SLCO2B1, ENSG00000279117, MIR326, AP001922.2, AP003031.1, AP003119.3, B3GNT6, CAPN5, ENSG00000219529, ENSG00000254829, LOC124902723, NARS2, MIR4300HG, ENSG00000255311, LOC124902727, AP000857.2, CCDC89, ENSG00000254479, ME3, PRSS23, TMEM135, AP005436.3, ENSG00000279733, ENSG00000261645, ENSG00000280379,
DEUP1, ENSG00000279454, SNORA32, SNORA25, ENSG00000279696, HEPHL1, ENSG00000288789, ENSG00000213368, MIR1260B, CNTN5, ARHGAP42, ARHGAP42-AS1, CFAP300, WTAPP1, ENSG00000255469, RPL21P96, DYNC2H1, ENSG00000288255, ENSG00000290797, ENSG00000289383, ENSG00000254811, ENSG00000270969, RAB39A, ENSG00000255093, PPP2R1B,
ENSG00000254450, HSPB2, HSPB2-C11orf52, TEX12, ENSG00000214264, ENSG00000213234, ENSG00000288070, RNU7-187P, RNU6-1107P, LOC101928940, REXO2, CADM1, ENSG00000256717, ENSG00000279771, APOA5, TAGLN, FXYD6-AS1, CD3D, TTC36-AS1, IFT46, ENSG00000255422, ENSG00000254621, UPK2, HYOU1-AS1, H2AX,
ENSG00000263873, THY1, ENSG00000289553, ENSG00000288047, AP001360.1, TRIM29, OAF, ENSG00000289391, ENSG00000271022, MIR100, AP000755.1, RPL34P23, SCN3B, ENSG00000290695, SPA17, AP003501.1, HEPACAM, ENSG00000278215, KIRREL3-AS3, ENSG00000288975, NFRKB, ENSG00000255535, ST14, RN7SL778P, ADAMTS15,
ENSG00000237612, NTM, B3GAT1, B3GAT1-DT, ENSG00000256540, AC007406.1, WNT5B, MIR3649, AC005342.2, ENSG00000250770, THCAT155, ENSG00000289105, ENSG00000272921, AC005906.3, AC005840.2, ENSG00000276718, LAG3, CD4, GPR162, GNB3, LOC100419928, CD163L1, CD163, DPPA3, C3AR1,
CLEC4A, POU5F1P3, FAM90A1, ALG1L10P, LINC02449, AC092745.4, ENSG00000284687, ENSG00000288954, CLEC4D, ENSG00000246115, CLEC4E, AICDA, ENSG00000256817, ENSG00000255958, IQSEC3P2, BCL2L14, ENSG00000290048, AC008115.1, ENSG00000270296, ENSG00000289766, AC007527.1, GRIN2B, RNU6-491P, RN7SKP134, PLBD1,
PLBD1-AS1, ERP27, RERG, PTPRO, ENSG00000256134, ENSG00000256879, SLCO1C1, GYS2, ENSG00000256353, AC087235.2, ENSG00000115934, LINC00477, ENSG00000256852, RN7SL38P, BRI3P2, IRAG2, RASSF8-AS1, AC092747.1, ENSG00000274075, ENSG00000255951, AC012150.2, DENND5B-AS1, ENSG00000276058, ENSG00000256843, ENSG00000252204,
ENSG00000256372, RPLP2P4, RNU6-494P, LINC02963, ENSG00000274293, CNTN1, TMEM117, LOC100419293, PCED1B-AS1, AC004241.4, AC004466.1, ENSG00000257488, RPL37P19, ASB8, ENSG00000279875, AC117498.1, ARF3, DHH-AS1, AC125611.3, TROAP-AS1, C1QL4, ENSG00000257954, ENSG00000257464, MCRS1, ENSG00000257570

Transcription factor: RELA (RELA proto-oncogene, NF-kB subunit)
